# cellular response to reactive nitrogen species

Organism: Homo sapiens
Source: Harmonizome dataset GO Biological Process Annotations 2023
Set type: biological process
Association: gene-biological process associations from curated gene annotations
Measurement: association by literature curation

Any process that results in a change in state or activity of a cell (in terms of movement, secretion, enzyme production, gene expression, etc.) as a result of a reactive nitrogen species stimulus. (Gene Ontology, GO_1902170)

Genes (8):
- AQP1 (aquaporin 1 (Colton blood group))
- DPEP1 (dipeptidase 1)
- CDK2 (cyclin dependent kinase 2)
- GUCY1B1 (guanylate cyclase 1 soluble subunit beta 1)
- FOXO1 (forkhead box O1)
- KCNC2 (potassium voltage-gated channel subfamily C member 2)
- MMP3 (matrix metallopeptidase 3)
- MTR (5-methyltetrahydrofolate-homocysteine methyltransferase)

Link: http://amigo.geneontology.org/amigo/term/GO_1902170
